Pathway: Acrivastine H1-Antihistamine Action
Species: Rattus norvegicus
Database: PathWhiz, Enrichment Map gene sets
Identifier: PW060826
Note: members projected from human orthologs

Genes (7):
Nfkb1, Plcb1, Itpr1, Prkcb, Hrh1, Gnb1, Gnaq
